P6
Caenorhabditis elegans, Alliance of Genome Resources curated wild-type expression

The sixth (count from anterior-most) of twelve postembryonic blast cells for ventral cord motorneurons, ventral hypodermis, vulva, male preanal ganglion; ventral hypodermis in L1.

Identifier: WBbt:0006775
Parent terms: is a ventral cord blast cell

Genes expressed here (34):
- apr-1 (Adenomatous polyposis coli protein;Adenomatous polyposis coli protein-related protein 1): (Nematoda Life Stage, immunohistochemistry) PMID:10766743
- ceh-20 (Homeobox protein ceh-20): (Nematoda Life Stage, in situ reporter) PMID:15750187
- cul-2 (Cullin-2): (Nematoda Life Stage, immunohistochemistry) PMID:10587644
- cye-1 (G1/S-specific cyclin-E): (Nematoda Life Stage, immunohistochemistry) PMID:12606285
- daf-12 (Nuclear hormone receptor HR3;Nuclear hormone receptor family member daf-12): (Nematoda Life Stage, in situ reporter) PMID:10859169
- daf-3 (Smad protein daf-3): (Nematoda Life Stage, in situ reporter) PMID:9334330
- dpy-19 (C-mannosyltransferase dpy-19): (Nematoda Life Stage, in situ reporter) PMID:11023868
- dpy-7 (Cuticle collagen dpy-7): (Nematoda Life Stage, in situ reporter) PMID:9121480
- dre-1 (F-box domain-containing protein;F-box protein dre-1): (Nematoda Life Stage, in situ reporter) PMID:17336909
- egl-18 (Putative transcription factor egl-18): (Nematoda Life Stage, in situ reporter) PMID:14975731
- elt-3 (Transcription factor elt-3): (Nematoda Life Stage, immunohistochemistry) PMID:10191044
- ets-4 (Transcription factor ets-4): (Nematoda Life Stage, in situ reporter) PMID:11175356
- flp-21 (GLGPRPLRF-amide): (Nematoda Life Stage, in situ reporter) PMID:15236235
- hbl-1 (C2H2-type domain-containing protein;Hunchback-like protein): (Nematoda Life Stage, in situ reporter) PMID:9917360; (Nematoda Life Stage, in situ reporter) PMID:12737800
- hlh-3 (Helix-loop-helix protein 3): (Nematoda Life Stage, in situ reporter) PMID:18586090
- let-502 (Rho-associated protein kinase let-502): (Nematoda Life Stage, in situ reporter) PMID:10208747
- let-70 (Ubiquitin-conjugating enzyme E2 2): (Nematoda Life Stage, in situ reporter) PMID:8670823
- lin-14 (Protein lin-14): (Nematoda Life Stage, immunohistochemistry) PMID:1916265; (Nematoda Life Stage, immunohistochemistry) PMID:2922060
- lin-39 (Homeobox protein lin-39): (Nematoda Life Stage, in situ reporter) PMID:16782085; (Nematoda Life Stage, in situ reporter) PMID:16412617
- lpr-1 (Lipocalin domain-containing protein;Lipocln_cytosolic_FA-bd_dom domain-containing protein): (Nematoda Life Stage, in situ reporter) PMID:19269285
- mel-11 (cGMP-dependent protein kinase interacting domain-containing protein): (Nematoda Life Stage, in situ reporter) PMID:10208747
- nhr-25 (Nuclear hormone receptor family member nhr-25): (Nematoda Life Stage, in situ reporter) PMID:10772806
- nhr-40 (Nuclear hormone receptor family member nhr-40): (Nematoda Life Stage, in situ reporter) PMID:16920335
- pax-3 (Paired box protein 3 homolog): (L1 larva Ce, in situ reporter) PMID:26953187
- plx-1 (Sema domain-containing protein): (Nematoda Life Stage, in situ reporter) PMID:11959816
- psa-3 (Transcriptional coregulator psa-3): (Nematoda Life Stage, in situ reporter) PMID:16824957
- qua-1 (Protein qua-1): (Nematoda Life Stage, in situ reporter) PMID:16502424
- ref-2 (Zinc finger transcription factor ref-2): (Nematoda Life Stage, immunohistochemistry) PMID:12091304; (Nematoda Life Stage, in situ reporter) PMID:17244357; 1 more
- unc-40 (Netrin receptor unc-40): (Nematoda Life Stage, in situ reporter) PMID:8861903
- unc-6 (Netrin unc-6): (Nematoda Life Stage, in situ reporter) PMID:20382828; (Nematoda Life Stage, in situ reporter) PMID:8562088
- unc-73 (CRAL-TRIO domain-containing protein;DH domain-containing protein;Rho guanine nucleotide exchange factor 26;Triple functional domain protein): (Nematoda Life Stage, in situ reporter) PMID:16140983; (Nematoda Life Stage, in situ reporter) PMID:9529254
- unc-83 (KASH domain-containing protein;Nuclear migration protein unc-83): (Nematoda Life Stage, immunohistochemistry) PMID:11748140
- vab-15 (Homeobox protein vab-15): (Nematoda Life Stage, in situ reporter) PMID:11333230
- wrt-8 (Warthog protein 8 N-product): (Nematoda Life Stage, in situ reporter) PMID:10523520
